# acetylcholinesterase activity

Organism: Danio rerio
Source: ZFIN single-gene phenotypes, by affected structure or process
Aspect: molecular function

Catalysis of the reaction: acetylcholine + H2O = choline + acetate.

Genes whose perturbation gives this phenotype (2):
- ache (acetylcholinesterase (Yt blood group)): (arrested) ache<tm205/tm205> ZDB-PUB-040514-8; (disrupted) ache<sb55/+> ZDB-PUB-020107-3; (arrested) ache<sb55/sb55> ZDB-PUB-020107-3; 2 more
- tardbpb (TAR DNA binding protein b): (decreased process quality) WT + MO1-tardbpb ZDB-PUB-210128-18

Identifier: GO:0003990
Parent terms: is a cholinesterase activity
